Organism: Homo sapiens
Source: Harmonizome dataset DisGeNET Gene-Disease Associations
Set type: disease
Association: gene-disease associations curated from genetic association studies
Measurement: genetic association by data aggregation from genome-wide association and other genetic association studies

Genes (56):
- AFG3L2 (AFG3 like matrix AAA peptidase subunit 2)
- ANG (angiogenin)
- ANXA11 (annexin A11)
- ATXN2 (ataxin 2)
- B2M (beta-2-microglobulin)
- C9orf72 (C9orf72-SMCR8 complex subunit)
- CAV1 (caveolin 1)
- CCN2 (cellular communication network factor 2)
- CCNF (cyclin F)
- CCR6 (C-C motif chemokine receptor 6)
- CFAP410 (cilia and flagella associated protein 410)
- CHCHD10 (coiled-coil-helix-coiled-coil-helix domain containing 10)
- CHMP2B (charged multivesicular body protein 2B)
- CHRM3 (cholinergic receptor muscarinic 3)
- CLDN10 (claudin 10)
- DAO (D-amino acid oxidase)
- DCTN1 (dynactin subunit 1)
- EDARADD (EDAR associated via death domain)
- EPHA4 (EPH receptor A4)
- ERBB4 (erb-b2 receptor tyrosine kinase 4)
- FGF10 (fibroblast growth factor 10)
- FGFR2 (fibroblast growth factor receptor 2)
- FGFR3 (fibroblast growth factor receptor 3)
- FIG4 (FIG4 phosphoinositide 5-phosphatase)
- FUS (FUS DNA/RNA binding protein)
- GLE1 (GLE1 RNA export mediator)
- GLT8D1 (glycosyltransferase 8 domain containing 1)
- GSN (gelsolin)
- HLA-DRB1 (major histocompatibility complex, class II, DR beta 1)
- HNRNPA1 (heterogeneous nuclear ribonucleoprotein A1)
- IRF5 (interferon regulatory factor 5)
- LBR (lamin B receptor)
- MATR3 (matrin 3)
- NEFH (neurofilament heavy chain)
- NEK1 (NIMA related kinase 1)
- NOD2 (nucleotide binding oligomerization domain containing 2)
- OPTN (optineurin)
- PFN1 (profilin 1)
- PON1 (paraoxonase 1)
- PON2 (paraoxonase 2)
- PON3 (paraoxonase 3)
- PPARGC1A (PPARG coactivator 1 alpha)
- PRPH (peripherin)
- SCN9A (sodium voltage-gated channel alpha subunit 9)
- SOD1 (superoxide dismutase 1)
- SQSTM1 (sequestosome 1)
- TAF15 (TATA-box binding protein associated factor 15)
- TARDBP (TAR DNA binding protein)
- TBK1 (TANK binding kinase 1)
- TP63 (tumor protein p63)
- TREM2 (triggering receptor expressed on myeloid cells 2)
- TUBB6 (tubulin beta 6 class V)
- UBQLN2 (ubiquilin 2)
- UNC13A (unc-13 homolog A)
- VAPB (VAMP associated protein B and C)
- VCP (valosin containing protein)

Gene set: Xerostomia
Dryness of the mouth due to salivary gland dysfunction. (Human Phenotype Ontology, HP_0000217)
Link: https://www.disgenet.org/browser/0/1/0/C0043352
